PBX2
Homo sapiens, Harmonizome dataset JASPAR Predicted Human Transcription Factor Targets 2025

pre-B-cell leukemia homeobox 2. This gene encodes a ubiquitously expressed member of the TALE/PBX homeobox family. It was identified by its similarity to a homeobox gene which is involved in t(1;19) translocation in acute pre-B-cell leukemias. This protein is a transcriptional activator which binds to the TLX1 promoter. The gene is located within the major histocompatibility complex (MHC) on chromosome 6. [provided by RefSeq, Jul 2008] (NCBI Entrez Gene Database, 5089)

Link: https://ncbi.nlm.nih.gov/gene/5089
Set type: transcription factor
Association: target gene-transcription factor associations predicted using known transcription factor binding site motifs
Measurement: association by computational motif search

Genes (2500):
H4C15, TLCD3B, MTO1, CGAS, RB1CC1, HTR1F, GALNTL5, TTC1, ASDURF, ZNF430, TRIM15, CST8, CD160, MLST8, DRC2, PKD1L2, SPATA31G1, OPN1MW3, AKAP17A, DUS2, COQ10A, CLDN23, PRR20E, UGT2B28, MBNL2,
FUNDC2, LIPI, CD163L1, TMPRSS11A, IL17F, POLR1B, TMIGD3, OR4K14, MED21, SPATS2L, SLC26A7, UGT2B10, RIMBP2, BUB1B-PAK6, TCTN2, CDC73, LRRC31, H3C7, PRR23D2, ZNF585A, NUDT13, MCTS1, SDHAF1, CLDN10, OR10G7,
TMEM98, DRICH1, ST3GAL4, RPGRIP1, RNF114, CTAGE8, XPOT, SF3B2, ABCA6, ZDHHC4, TM6SF1, RNASE9, PRKD1, OR13A1, DPPA2, ZNF705A, PRDM7, ANGPTL1, ING3, PCNX4, MPZ, ZNF251, OR1B1, NSUN6, OR2K2,
DSCAM, FRMD7, OR13C4, TMPRSS11F, CRB1, IL9R, CLEC1A, TPRX1, SCN3A, VSTM1, PPP1R15A, MRPL37, GPR34, RFC3, UGT2B11, ZNF546, UGT2A1, SPATA21, ARL4D, PSMA6, TMEM94, ADAM21, SYNJ2BP, SYNJ2BP-COX16, LRRC30,
COX16, CXCR1, ANXA10, CNNM1, EYS, PCDHA4, VN1R5, TAAR1, CFH, CHD1L, IAPP, STOML3, TRIM43B, OR8U1, KLHL6, ADH1A, SLC5A12, ERVV-2, ARL5B, TAS2R7, CACNB3, PRAMEF2, PP2D1, SMUG1, OR6C3,
MOCS2, YIPF4, CAPZA2, AMTN, ADH7, LUM, CFI, PABPC3, TRIM49D2, SCPPPQ1, FCRL4, ALOX15B, CASP8, DHRS9, PTRH2, OR11H7, LALBA, DIO2, HTR1E, LPA, ICE1, PGCKA1, AMELX, SPINT4, TMEM207,
OR2L2, OR6C65, VSIG1, OR8G1, ARSG, C1D, PSMB9, CD163, SPINK7, TRIM39-RPP21, FANCG, SMIM18, TMEM52B, ANTXR2, CEP128, DOC2A, DDX56, GPR52, SAP30, PIKFYVE, PRAMEF26, CBLL1, MMP12, LY6S-AS1, NFKB2,
GIMD1, PXYLP1, GDI2, UBAP1L, NRBF2, GABRA2, PCDHB7, TRAPPC3L, CASP5, PDHA2, LONP2, ZNF500, ULBP2, ARMH3, TAFA1, TRIM50, FKBP6, ZIM3, CSN1S1, RNF7, PLN, TPD52L1, LSM6, BCHE, MAGEB3,
RANGRF, OR4C16, UTS2, SNX31, HLA-DQB2, GEMIN2, OR1R1, FETUB, RYR1, ZNF24, SCG2, ARHGAP29, GPR6, PGLYRP2, WFDC11, ARF1, SLC9A1, MRPS30, SPESP1, ASIC5, TOX4, IFNB1, CLVS1, NOTCH2, MRPL47,
RSBN1L, PRAMEF1, CXXC4, EIF3C, FKBPL, OR6Y1, KRT28, ZNF208, ALAD, ELMOD3, FRRS1, PRAMEF14, PRAMEF13, TAS2R42, CRLF2, FGF7, IPCEF1, ANKLE1, IFNA16, RAB37, ESM1, OR5B12, TMLHE, GALNTL6, PRAMEF7,
CTAGE15, MYH8, SOCS4, PLSCR2, CHRNB3, ARHGAP8, MACC1, OR4K17, SLCO1B1, ACSS3, MAGED1, RPF2, CARD6, TNFAIP6, RGS21, IYD, PCDHA3, TTR, COL17A1, PNLIPRP3, AKR1B10, AREG, FGB, ATXN7, OR8H1,
GKAP1, OR1S1, MRPL48, OR4L1, DIRAS3, OR13F1, TAAR9, ABCA10, PMPCB, ICOS, UGT2B15, TFEC, SLC9A9, PAFAH1B1, TBPL1, GJA9, IFNA5, NUGGC, CHAF1B, DCAF8L2, BRIP1, STRIT1, OR6C76, CDH12, CANT1,
HPGDS, SERPINB10, PITRM1, MRPL30, ADGRL2, OR52E1, ZNF765, CHGA, CA1, NOX3, TMPRSS15, NENF, ZNF776, HINT1, SPATA17, MSR1, RNLS, GYPE, PYDC2, MALRD1, GARIN6, CCDC39, CFAP221, RARB, ASB17,
OR4K15, CD33, CEP97, VIT, RNF2, PRKCSH, TRAK2, OR52A5, PMEL, OR8D1, IRGM, KCTD15, VIM, CYP4X1, CA13, MORC1, KLHL8, RGL4, RPL11, ST6GALNAC5, PCDHGA5, GOLGA1, EXO5, POSTN, TCEANC2,
EXOSC8, INPP1, RHOJ, C1QTNF3, F9, SPDYE3, SPDYE13, ECSIT, SLC2A3, PCDHB5, PINK1, OR4F29, OR4F21, OR4F16, SLC25A21, OR4Q3, OR2B6, FBXO28, P2RY10, DLC1, G6PC2, TRIM74, TENT2, DOP1A, P2RY12,
SPX, COL19A1, OR4D10, FEZ2, ASCL4, DEFB126, ACE2, TRHDE, CR1L, OR2L13, BAAT, SPINT1, IL22RA2, CR2, BIRC5, DEFB131B, CHMP7, ECM1, TMEM71, WFDC10A, NFKBIZ, LPL, MS4A5, MAT2B, KLK2,
YY2, GREM2, HMGCL, PLCB1, NXPE1, UBTFL1, GADD45A, KRTAP2-3, HSFY2, MYH4, INSYN2B, DCN, MYADML2, SLC6A4, KANSL1, ZNF419, IFNA13, OR52E2, SSR3, CFAP73, ATP6V1G3, DNM1L, MBD3L2B, ZSCAN9, KRT222,
ACTL7A, CD1E, NDUFB5, YAE1, SRRM5, VPS25, PDHX, SPINK13, CRYAB, ITGAV, CEP290, PLA2G4C, CCL15, OR10K2, MEIOB, NR2C2, CARD18, OR11H4, CLEC4G, KRTAP22-1, POU2AF2, TECRL, SH3BP5, PIAS4, MSTN,
UBE3D, HTN1, TLR8, NME5, CAMK4, TCN1, MPV17L, IFNA21, RPS21, OR2T5, DEFB131A, EXTL3, TRIM63, PAPPA, OR10W1, PLGLB1, TRIP4, PCLAF, NPIPB6, OOSP2, EYA4, FCRL5, NSRP1, MED6, HTN3,
SLC38A1, EXOC1, IARS1, SNX24, PTHLH, TRIM51, OR4D9, CRTAM, MYOCOS, RFC5, PRPF38B, MSANTD5, HADH, ZYG11A, ARHGEF9, RORA, IMPG2, BFSP1, DSTN, OR5AR1, TMEM178A, ITPRIPL1, PIWIL2, CLEC2D, CTNNBL1,
FEM1C, CLASRP, DEFB105A, HLA-DOA, MAN2A2, SLC25A46, TOP2A, OR51Q1, DUSP19, OR6A2, FPGT-TNNI3K, SPANXA2, SPANXB1, HAPLN1, COL28A1, SPAG6, ALDH8A1, PNKD, OR8J2, MAP3K13, CES5A, ZNF451, LRRTM3, RPP14, HTD2,
SRPK2, PRL, GP2, AGXT, TXK, SNX12, RMDN1, IL1RAPL1, EPYC, SELENOI, OR6C68, IDO1, NPHP1, ZEB1, CDKN1B, KLRK1, CP, ADAMTS19, SSU72L2, CPLANE1, KRTAP22-2, TRMT11, ADH1B, OR4A5, BABAM1,
CPLX2, OR4C15, KLRF1, OSTN, OR52J3, TMOD1, PTPRB, ATAT1, ANKRD30B, RIN2, ERVV-1, RAP1B, SPINK1, ZNF595, LMBR1, PCDHGA4, SIRPG, PRSS58, REG4, MYH13, IFNA8, HSPBAP1, ANXA2, KRTAP3-2, NRAS,
MTUS2, APBB1IP, NAPG, ANKRD61, LRRC28, FCRLB, KERA, OR8J1, TRAPPC8, PADI1, LCA5, RPP30, CLRN3, OR2M7, RBM11, ZC3HAV1, HSD11B1, SGK3, DUSP21, OOSP4B, C4BPA, GJE1, TPSAB1, SIGLEC16, KASH5,
MS4A7, MS4A14, AGR2, CALD1, OR2L5, CYLC1, IFNA7, GPR18, RPUSD2, RBM46, COMMD3-BMI1, OTP, ANKFN1, VEGFD, SRI, CLCA2, ZNF317, SYT4, TIPARP, SAMSN1, GFRA1, OR10A4, PTGR2, PACRG, TMEM45A,
OR5M3, ACMSD, OR8I2, ANKS3, DNAAF8, IDH1, RBSN, TARP, HLA-A, ZFP37, TMEM156, SHOC2, TAS2R13, SP140, ZNF484, RASL12, OR4F17, SLF1, DEFB116, CCDC91, GPATCH2, OR52P1, ANKAR, LGSN, CATSPERB,
COX5A, SPNS1, CCNG1, SLC35A3, HYAL4, TAFA2, PTP4A1, OR5T2, FBXO22, TCEAL7, OR2AG1, ACTN2, SERPINB5, SNX11, KIF5A, GMCL2, IGSF1, ALG10B, NLRP4, RAB33B, LYRM1, PRAMEF6, FAR1, CHAMP1, OPN4,
COQ5, RYBP, LYRM9, OR4S2, ENTREP1, CENPC, RBM7, VRK1, CPE, KRTAP6-2, MTERF2, SOD1, TRPS1, THUMPD3, TRPC1, MAGED2, DHX36, PM20D2, CCDC60, OR6C74, HLA-G, SPTA1, LHFPL2, MAGEA8, SLC16A7,
OR2G6, ARMCX5-GPRASP2, YJU2, ALG1L2, FPR1, SRARP, OR9H1, GMEB1, FAM227B, CLDN25, TMEM81, XCL2, CABCOCO1, LRP12, CPB2, HOXD11, ANKRD20A1, CPA6, MYADM, TAS2R39, RNF138, ZNF596, PRDM9, KRTAP1-4, P2RY14,
PCDHA2, ARHGEF18, EFCAB13, ZNF618, IDO2, XAGE1A, CCR6, ITGBL1, GARIN1A, RTL3, IMPG1, ZNF114, HLA-DQA2, LGALS1, OR5I1, GSDMB, PEX11G, BSPH1, FOS, ZNF136, PHYHD1, ZNF713, CTRC, INSIG2, FAM246B,
SLCO1B3-SLCO1B7, CCNB1IP1, OR3A1, IFI16, OR4D1, FXN, DNAAF4, LAIR2, MAGEB10, SCML4, TMSB15C, ZNF300, A4GNT, SEC11C, TBX3, CDH19, SARS1, MAFF, RTL1, FASLG, TSHB, KLK14, TATDN3, GIPC3, TCEAL2,
MBD3L4, MCF2, SLCO1B3, ZSCAN16, OR4C6, SMIM10, KLHL20, NUP155, COX7A2, GLIS3, VCPKMT, COX7A2L, CHMP2B, PRPS1L1, OR8K3, MRLN, COL6A3, RHOBTB1, PSMD6, MSANTD3-TMEFF1, DDX46, IVD, FMC1-LUC7L2, AGTR2, FKBP4,
OR10V1, GPR15, OR4N5, DMD, ZCCHC13, PCDHA9, FXR1, HINT3, TGFB2, PMM2, MIPEP, OR9I1, RECK, RPS24, NDST4, INTS6L, KCNU1, PPAN-P2RY11, ACSM3, G6PC1, OR4P4, OLR1, ATP1B3, RPS10, SNX7,
UBE2E3, AMBP, RAC2, PRPSAP2, TNFSF18, PSMB2, NLE1, ZFY, GTPBP2, SLC16A12, TAF11L12, SLC5A4, COL14A1, LRFN3, IFNL1, OR6C1, VPS72, CWH43, CTXN2, IMMP1L, ELP5, TOM1L1, OR2V2, GOLGA4, TAS2R8,
NPIPB13, LY6G6F, GFI1B, MYO1H, GK2, SMAD4, SELENOP, NCMAP, SLC6A16, FOXR1, RGS1, ACCSL, DRD3, KRTAP13-1, SPART, NDP, TSLP, LRRC37A3, PCDHB16, CCDC169-SOHLH2, KCNIP4, SMC6, PFDN4, CADPS2, GLIPR1L2,
OR56A1, AP3S1, CLIC2, SDC2, UFM1, SCGB1D1, HEPACAM2, GLYAT, OR4F6, CARHSP1, GPR65, CPNE8, ZNF197, PRC1, GLMN, RBMS3, XAGE2, HMSD, MRPL40, TMEM198, AP1M1, SLC22A8, CLRN1, NR5A2, DDX53,
HEMK2, DCLRE1A, NHLRC2, SNTG1, PIF1, DUS4L, CFHR5, TCP11, KYNU, METTL17, IL9, THAP4, TEKT5, CER1, BUB1, CFTR, SENP5, FABP5, WNT2, OTOL1, RRAGB, EIF2S3B, UTP15, OR2F1, OR8K1,
ZNF559, MRGPRX1, VN1R2, ARL14EPL, UTP14A, GABRR3, GZMH, EIF1, FANCD2, P2RY13, OR51L1, SMC3, TMEM39A, C1QTNF1, OR2L3, EDAR, SHLD2, CYP2A13, ADPRH, SAMD13, PSMD10, ATG4A, OR4Q2, SSTR1, TEX46,
SLC71A2, RNASE6, CSTA, KIFC1, KRTAP19-5, OR56B1, H2AC1, NUBPL, TSR2, RADX, SYT17, CARD16, SCGN, BMX, MRPL50, RPS4Y2, RACGAP1, CRIPTO3, COPG1, BBS12, RNF215, RHNO1, IL2, NEK7, ZNF397,
APOL3, UGT2B7, CRYM, PEX39, ANKUB1, IFNG, MCCC2, OR52A1, NIM1K, OR10J1, OR13C3, PRAMEF8, CAPNS2, LAMA2, FABP12, FBXL22, SPDYE8, ID2, GTF2E2, PATE3, LTBP4, RNF181, CLCA4, CHRFAM7A, TAF5,
RGPD1, OR5M10, DYNC1I1, MYPN, FLACC1, OR4C11, LURAP1L, AFTPH, FAM178B, CDCA4, KRT40, DKK4, OR11H12, M6PR, PRNP, DCBLD1, ZBTB10, SEMA6A, SFTPA2, VCX, CKLF, TK2, CKLF-CMTM1, HAO1, WDR20,
HSP90AA1, MON1B, CYP3A43, VAPB, OXSM, NCF2, PGBD1, INPP4A, AASDHPPT, RBAK-RBAKDN, BCL2, TPRX2, CCDC192, OR51E2, OR51C1, REG1A, SLITRK6, KLHL14, PCDHB11, PLEKHG7, MEI4, CCDC54, ZNF586, AMPD1, MGAT4C,
CABYR, CRCP, CYB5R2, COMMD10, UPB1, ZBTB38, BRPF3, MOK, IL21, BTN1A1, UHMK1, CSPP1, KRTAP13-4, DNAJB14, FASTKD1, PBOV1, CENPVL1, DEFB109B, TAS2R10, TAFA4, CDC6, IPO11, CMC4, FPR3, PAPOLG,
SLC9A7, STAMBPL1, ATP11C, NPFFR2, BDKRB2, OR8G3, CAPSL, SERPINB13, LETM2, NAE1, ARPP21, RELB, MYH10, SLC13A1, TSPAN3, C1GALT1C1, MRPS35, VN1R1, RHAG, TNIP3, ISLR, VEPH1, NCAN, RNF128, TDRD5,
PLAAT1, DGUOK, BMP10, ESR2, DAB2, CPA4, PLEKHA3, FUT5, MAP2K5-DT, CABLES1, CCDC68, DUT, MCM8, OR2T4, UGT2A2, CTXN3, CYP27A1, OR5V1, COG6, CCL20, OR4C45, GALNT3, OR1Q1, CHGB, ADAM22,
MLANA, ATXN7L3B, ITPKC, CCL18, NTNG2, COL10A1, TRIM64, GCSAML, DHCR7, TECTB, FBXL7, OR2T11, DUSP28, GAPT, HSD17B6, ANKRD6, CYB5R4, AK5, CEP120, TRAPPC12, PTPRC, CCSER1, OR2L8, PSKH2, GPT2,
ZBED6, ZC3H11A, LSM12, TERB2, KLHDC7A, C4BPB, MYC, FMO3, CD5L, ZCCHC18, PSMD7, EFCAB5, ZNG1F, EBLN1, CLEC7A, FAM240B, ASB15, MAGEB1, COPS3, USH2A, CLDN8, OR10K1, EXT2, NTM, IL13RA1,
KCNJ2, UGT2A3, IFNA14, OR7D2, ASCL3, HNRNPCL4, ZDHHC2, PELI2, ZNF224, RDH8, PPP1R3A, TTLL7, SRSF8, ZNF212, OR8K5, RBM28, LY75-CD302, ABCB1, DDHD2, KCTD18, NUDT12, SPANXN1, TPBG, SMR3A, POLR1H,
SUCO, FBXL15, CCNB3, AGBL3, BTAF1, CPNE3, AARS2, NEUROD6, NEDD9, MYH14, TMEM140, CD84, OPALIN, LINC02268, SAP30BP, RECQL5, LYG2, PCDHA11, MED30, CRYZ, TYW3, SERPINB3, SERPINB4, COL4A6, COL4A5,
DNAJC12, TM4SF5, CXXC1, KRTAP19-3, PAGE2B, TAF11L11, GPR87, FAM153A, PCDHGB2, SUMO4, AP2B1, OR2M5, ZNF608, ZNF275, MITD1, KIR2DL3, GSTA3, CTNNB1, OR2AK2, TLR7, KRTAP19-1, LAMTOR3, IL36R, HEPH, METAP2,
DHX40, SPATA16, INO80B, VCX2, DDX60, OR2A2, RPS4Y1, REG1B, KLHL15, MUCL1, CYP4A22, SENP6, MLPH, SLC4A4, SMIM23, ZBED11, SPMIP11, IGF2BP3, HLA-DRB3, SERPINA2, WNT16, RSL24D1, ALDH1A1, PLIN1, GLYATL2,
SLC15A5, RFX7, CENPS-CORT, NOC3L, NREP, CSMD2, ANO5, KLHL38, UTP11, PDE8B, FRMD6, COG3, JMY, DMGDH, REP15, RASAL2, SPOCK1, SUGCT, CASP9, MSI2, GLRA3, TEKT1, SFI1, MKRN3, BMP6,
KBTBD13, ACSL5, CDK1, OR51A7, SUDS3, CCR5, TNFRSF19, PLEKHM2, GYPB, IL33, MAPRE2, OR6C70, PPP3R1, EIF5, DDI2, CDH9, GPR141, OR4K5, CUTC, KRTAP4-2, COQ7, PLEKHA5, CSAG2, EI24, DERA,
NRXN1, FXYD6-FXYD2, FAM24B, OR51A2, JAM2, DEFB108B, KCNJ1, GCNT2, ADAMTS12, CXCL8, CHST4, RAB18, ATOH1, F2RL2, IFNA10, FCN1, OR2A4, OR8B2, KRTAP10-11, AKR1C1, PPP3CA, GRIA2, IGSF5, NOTCH2NLC, GPD1L,
CNTLN, WIPF2, ICAM2, SMIM20, H2BC9, NOL6, TRPC6, MAPK6, SERPINB8, TBC1D3G, DUT-AS1, PPARGC1A, ZNF623, DENND4C, CYP3A7-CYP3A51P, SNAPC2, SMIM8, AKAP9, HSD3B1, SMCO3, OR4E1, GORAB, PLCL2, POTEF, DCTN3,
TRMU, ZSCAN30, BTBD8, PHC1, SRFBP1, TMEM218, FDFT1, ZC3H12D, OR52N1, IDS, NANOGNB, ECRG4, TTC39C, PCDHGA3, GPR151, HFM1, GANC, VTA1, HLA-DRA, PCMTD2, APOBEC3B, PSEN2, TIRAP, PGAP6, OR2T1,
PRAMEF11, CPM, ENTPD4, ODAPH, TMEM39B, RSPH14, PPEF2, RUNX2, LGMN, GGACT, TMEM212, CCDC152, TCEAL4, STOML1, PML, ZNF567, ASMT, OR1L1, UBN1, BPIFA2, GOLGA8S, UMAD1, LRP1B, NBDY, LINC02762,
TSG101, ZNF234, SGCA, POLR2D, NFIA, TSPAN19, SRGAP2, SGCB, PRPF38A, PLBD2, OR52D1, MED11, FAM135A, OR5W2, EIF4A2, PPFIBP1, DTNA, OPN5, LYZL4, ZNF695, SLC22A4, TLN2, BNIP3L, OR5F1, PAX5,
OR2J2, RBL2, CCDC83, ISY1-RAB43, SCHIP1, CAPN7, GALNT15, PATE2, LRR1, TMPRSS2, OR8H2, GPX2, SSU72L6, SLU7, DKK2, GBP7, EBF3, ZNF519, TNPO1, RETN, SLCO5A1, TMEM59, PRKAR2B, TTLL4, PDE6G,
BHLHE41, TMEM272, FZD6, UBXN4, LILRA1, RARS1, THG1L, H2AC25, COL13A1, PNLIP, DCLRE1C, NOTO, FITM1, SPATA7, KRTAP9-1, NME9, FOXN3, LANCL2, BMP4, LINC02210-CRHR1, C1QBP, DEUP1, SH3BGRL, HMGN5, GRAMD1B,
GDA, C1S, KRTAP4-8, PRKAR1A, SIN3B, APOBEC2, ATP5MC2, BZW1, ESYT1, ZC3H10, ALDH1L1, COL4A2, GAD1, KRT16, UTP23, IL12RB2, DCTN1, RGS5, CLCA1, ZDHHC1, PZP, AFF1, HMCES, CD109, SMPDL3B,
UFC1, DYNLL2, OR7A10, COX11, STXBP4, LCE4A, PTPN21, OR5M9, SCOC, KLB, SLC25A38, NLRP1, G2E3, SIDT1, ZNF554, GLRB, MYLK4, JCHAIN, ACSM2A, KRTAP25-1, KIAA0232, TBX5, NIT2, EFCAB3, DTWD1,
SHC4, ABI1, ZDHHC21, GTF3C6, FOXP1, PRRX2, TRAF1, TIMM9, EP300, IZUMO2, KIAA0586, SNRNP35, MRPS11, MRPL46, PSMC6, ANXA3, SLC25A48, CAVIN4, ERCC5, OR8A1, TBC1D19, SORBS2, SDR16C5, LYG1, NOCT,
PCDH18, PRMT2, TM4SF20, PCNX1, DPP6, KRT24, PKD2L2, ZIC1, FABP2, TRIM64C, UBE2L5, GSTK1, OR2AE1, OR52R1, OR56B4, SLC22A9, PRR20G, PRRG4, ADGRE2, DEFB112, POU6F2, TINAGL1, MILR1, SPDYA, CFDP1,
NCKAP5, KLRC3, DLL1, EVI2A, FERRY3, GTPBP1, SNAPC3, PLEKHS1, CCDC198, GABRA1, ZDHHC22, SNRNP48, JAML, FHIP2A, ATP2C1, PHOX2B, NPIPB3, NPIPB4, MC2R, TAS2R16, PPT1, FMNL2, RRH, DCTN4, GAPDHS,
APOD, REPIN1, OR6B1, NCKAP1L, CST9, PIBF1, BMAL1, SDHC, IL1R2, HSD3B2, PIWIL3, GCM1, SLC22A14, TRIM49, LY6G6F-LY6G6D, APOL5, POLI, CCN5, CLEC12A, TRIM66, UNC5D, DTX2, HECTD2, LGALS12, PYHIN1,
HOXA2, OR5B2, NECTIN3, GARIN3, ANKRD12, OR4D2, TENM3, IRAG2, RAB30, PHKG1, ZNF215, CACNA1C, ABHD5, GCFC2, OR7C1, RAB32, ALPG, MCTS2, SAC3D1, SULF2, TRIM43, GNRH1, DUSP22, PTCRA, CNTNAP5,
PARP8, TBC1D2B, SREK1IP1, PARP11, LINGO4, SLC10A5, MAP2K6, CLEC3A, DYNAP, MRNIP, LIPC, STX11, LRRTM2, PTPN13, ANTXRL, DEPP1, LIMS3, DNAJC9, CSGALNACT2, SEC16B, CTSO, OR2T35, CDKN3, H2BN1, CYTIP,
DYNLT3, CASP4, MTAP, PSMC1, FLRT3, KAT14, CCDC186, DEFB134, RNASE1, RAB9A, GABRG3, OOSP4A, POGLUT1, SGCZ, GUCY2D, NAMPT, ZDHHC23, DUXA, DISC1, BDH1, PTPRF, HERC3, TREM1, LGALS7B, MBOAT4,
SCN10A, SLC39A8, MROH2B, SLC35C1, OR2C3, RETREG2, USP32, F5, FMO4, CASP10, AGR3, SLC36A1, TXNDC8, MAGIX, MIEN1, OR5AS1, TAS1R2, BICRA, NDUFS4, ARL13A, NCOR1, GOLGA6D, GOLGA6C, GOLGA6B, ELP4,
ERCC1, RPAIN, WASL-DT, REXO5, ZNF782, GOLGA8T, GOLGA8Q, GOLGA8N, GOLGA8H, GOLGA8J, SLC24A4, TAS2R30, ELSPBP1, ZNF559-ZNF177, SGMS2, EIF2B5, TMPRSS3, RPL26L1, OR10G4, CCDC159, MS4A12, OR2T3, WDR75, ZNF226, OR14L1,
GSTP1, LOC105378220, DEFB130A, DEFB130B, TLK2, CFAP47, PCYT1B, OR8B8, GJB3, HTR3D, PSMB1, RPS6KA1, GSTCD, LRRC2, SNRPB2, SPSB4, UQCRC1, EQTN, NSUN3, LIPF, MPHOSPH6, RERE, AIG1, PLCB2, GPM6A,
CELF2, EEF1E1, MYH1, EZHIP, LRRC10, IL36RN, MYCN, ATG12, CNTNAP4, PREX2, FIBIN, BCS1L, ZNF280A, USP7, OR4B1, UBE2L6, ZNF800, NACA, NFILZ, CYP2C8, GMNN, TCOF1, PDCD1LG2, SLC25A45, THEMIS,
TBC1D32, RPS27A, FAM240A, IL33R, IL18R1, CATSPERE, GGPS1, ZNF581, ZNF580, ZFHX3, MICU3, H2AC11, SETD1B, CDC123, DDX19A, AMHR2, ZNF723, MAP9, MRS2, CIMIP2A, EFCAB7, CNOT9, NGEF, DCAF11, GNRH2,
RPL10L, SCN9A, TAF11L2, SPTLC1, PRR16, CWC27, CLDN14, XAGE5, KCNJ8, NUP214, TRIM36, SNRPN, CUL4B, ZNF366, HMG20A, SLC14A2, FOLR3, GIMAP2, POGZ, ARHGEF19, EPCAM, TMEM214, RABGAP1, BCL11B, FBXO47,
OR8U3, ARHGEF10, OR10H4, FJX1, PCLO, ADGB, TACO1, OR10A3, JHY, MMP13, SIL1, NPIPB12, RGS18, STAM2, SLC3A2, DEFB1, IMPACT, TLCD5, CRISP3, EMID1, OR14C36, ZNF813, SRSF3, LPP, TRIM13,
GK3, GNG2, ANAPC16, NBPF19, YJU2B, CFAP68, SLC2A11, ZC3H13, GPKOW, SLC26A11, DUSP11, HCCS, PAX4, FBF1, ZFAND2B, JAM3, FBXW10, STX3, SSU72L3, STEAP4, ANAPC13, KIDINS220, CYP7A1, LIPN, AMPD2,
GJD3, TMEM17, TRAPPC11, RWDD4, OR11H1, TMEM209, ANGPT2, ZCCHC4, SLC18B1, ADCK1, ZNF189, FOXR2, LRP5, RBL1, IFT56, OR4K2, COPS2, SEC14L1, TMED10, GALNT5, ERAP2, BFAR, PARN, GDPGP1, ATF7IP2,
EPHA7, PHF24, OR8B12, DEFB125, CEPT1, MSH3, SLC22A1, SHQ1, KRTAP5-3, THUMPD2, MINDY1, PRUNE1, FLAD1, MMP7, ATG4B, PDPK1, ZNG1B, CCL26, OR10J5, MDH1B, FASTKD2, NAGK, CREB5, CSDE1, FAN1,
RPL35A, NOL11, CIPC, PRAMEF12, PRAMEF10, PANX3, FMO5, DHFR2, NME2, CRLS1, CYSLTR1, CXCL5, GBP5, SNRNP200, COL21A1, MGST1, PCDHA12, ZNF770, TMEM117, MPP7, THRSP, TASP1, FOXO4, RPS16, FYCO1,
METTL25, ZNF773, NPIPA5, SUV39H1, CDK11A, CDK11B, PADI6, ATP6V0D2, SYPL2, TFAP2B, CWF19L2, PCDHA6, AVIL, HTRA4, COPS5, EIF3F, ADAMTSL1, NPR2, B4GALT3, HLA-F, RPP38, USP43, ZNF614, KRTAP13-3, OR5D3,
NPEPPS, AGPAT5, PGAP1, UBE2D2, RHEX, METTL13, PFKM, LYZ, KLKB1, ARHGAP10, DEFB121, CACNA1D, KRTAP9-8, KRT25, TPSB2, CAPN12, FKBP1C, PABIR1, OR6J1, GABRG2, OR2Y1, COPS7A, ZNF324B, RGPD8, EDNRB,
SMLR1, RAPGEF2, CD44, ZNF541, ARHGAP33, CYLC2, WDR74, PHF14, IFT172, ZNF679, EPHA3, POU6F1, SENP1, TNFRSF13B, OR4N4, OR4N4C, ASB5, FDCSP, CYP2C19, TRIM68, MS4A6A, RBMXL2, F13B, ADAMTS9, OMD,
TIMELESS, KRTAP9-4, HFE, TNFSF15, SPATA31D4, SPATA31D3, IER3, EFCAB10, PARD3, UBXN10, LSG1, GSTO1, SDF2L1, POF1B, KRTAP10-12, LMAN2L, LRRC69, ARPC3, CD200R1L, TRPC7, TNFSF13, KIF20B, SSU72L1, SSU72L4, CSNK2A3,
SLCO1C1, CUL1, TIPRL, MTG1, RAPGEF4, TNKS, OR2B8, IRF2-DT, TNFSF13B, LRRC61, KATNBL1, UBQLN2, SLITRK1, GFPT1, TMT1A, NICN1, ADNP2, CENPW, CRYGS, TDRD7, POLR1F, GPR171, DOK5, NADSYN1, FANCM,
WSCD1, NAV2, RGMB, MSH5, PTPRZ1, SPANXN4, OR10AD1, CA14, KRT33B, OAS1, GUCA1C, PHYH, DNASE2B, GPHB5, MYO16, PCDHB14, KIF1B, GEN1, APOBEC1, PSG8, OR5D14, RNF144B, CETN1, CD200R1, KIF2B,
NDUFV2, TUSC3, AIMP1, ZNF514, ZNF2, ANGPTL5, PSMA3, GRB7, POLR3F, OR4S1, OR2J3, RPS3, ZNF124, SMIM29, LRRC40, OR5L1, ERC2, AKAP13, RPL15, CHMP1B, VNN2, CASP12, FAM236A, KCTD6, TMEM176A,
BANP, NAALADL2, ZNG1E, RPL34, LGALS8, EML4, BMPR1A, GPR55, CALN1, HSFY1, BAZ2B, MRPS23, WBP11, GLT6D1, ATP12A, MTCL3, STATH, RBM27, SPATA9, IFNA4, LRRC63, GMNC, OR10C1, KRTAP6-1, UGT1A10,
PCDHA13, VXN, CDH18, DRC7, MRPL54, POLR3G, PCDHB15, SIPA1, MMRN1, SGCD, FOXJ2, KLHL28, OR8J3, IRF1, PTTG2, EFR3A, OR10Z1, OR51A4, KMO, SERPINA3, CCDC190, HPS3, NAPSA, CCDC200, PABPC5,
OR9Q2, SERF1A, SERF1B, PAGE2, DLX1, KRT26, ZKSCAN2, GARRE1, PCDHA10, CD1D, OR6B2, SEC14L3, TMEM38B, GIMAP5, LTA4H, PWWP3A, SOX4, TFG, PPM1A, AKAP7, SYNPO2L, SSU72L5, MMP27, OTOR, RD3L,
RPS9, MED12, ATP13A4, CHAF1A, RAB42, EIPR1, OR2G3, SLC7A8, EXOC4, IL2RG, PRKG2, TRIM9, OXR1, CHTOP, FNDC7, SERPINF1, OR11G2, HESX1, APPL1, ZNF461, BASP1, SCAPER, XG, DMXL1, SLAMF7,
VDAC3, CYP3A5, JADE1, FBXO25, CFAP300, KRTAP9-6, MREG, SLC38A9, IFNA2, GRM3, FGF1, PLAC9, OVCH2, MS4A4A, OR8G5, GLRX5, SCYGR2, USP17L4, ZNF233, FAAH2, OR56A5, TMEM131L, MYL1, AP1AR, THOC7,
OR12D3, SLC25A5, SCAP, RIMS1, PAPPA2, IL19, ARGFX, CORO7-PAM16, MPZL2, NAB1, OR5T1, CLOCK, ESRRB, DPP10, CABS1, ENTHD1, PKIG, MYT1L, FER, FAF1, PTPRD, TTC29, PMP2, LYPD5, ZNF283,
AQR, DEFB104A, SLC26A4, ACSS2, SLC22A24, SHROOM3, CNGA2, TMEM106A, H3-7, H3C13, BCAS4, FFAR2, DYRK1A, KIF4B, L3MBTL3, GPSM2, SMIM30, CDH17, THSD4, MAB21L2, KDM4E, GPR37L1, DTHD1, SSX2B, ROS1,
PPP1R36, HEATR4, ASB11, AMBRA1, OR5A2, IFT52, LARP7, PKD1L3, OR2T12, SULT1E1, CNGB3, TMEM237, SLC48A1, COX7B2, RPS28, TRAPPC6A, STEAP1, NDUFA5, HLTF, USP17L2, USP17L7, MRPS21, RAD51D, FNDC8, HNRNPUL1,
GPR183, GPA33, KMT2E, GPR22, TBC1D3I, MAP2K1, TIPIN, CLEC2A, PCSK1, ZNF444, MELK, ANKRD13A, OR10AG1, LRRC66, EXOC6, RPL21, MYCT1, ZNF112, IGSF10, OR52N4, SERTM2, CSRNP3, BLK, ZNF530, ZNF615,
DEFB127, RXFP1, CDKAL1, PEX14, ASB4, TOMM7, PPID, GPD2, TIMD4, PACRGL, NCOA3, CCDC171, CCDC179, SEC14L6, OR1J2, TARS3, COX17, GHITM, SMIM44, ATP10B, SAMD9, CLK4, RCN1, SLC13A2, FRAT1,
FOSB, LACC1, TCEAL6, GRAMD2B, OTUD6A, DES, CELA1, PRKAG2, BTNL9, PLSCR5, MAPKAP1, TEX13D, HERC5, LGALS13, GALNT8, TAF1, KDM1A, DYNLT1, SYTL3, MYH2, CC2D2A, LYZL1, SIAE, NF1, OR52E6,
MGP, SLC25A26, ABHD10, TMEM244, SRP54, OLIG1, SERTAD2, DMTF1, KIT, GTF2IRD1, PNN, CHRM5, CLDN20, SYNE2, SINHCAF, ADAM28, OR4A15, PRPF39, FAM3C, AKR1E2, POLR3B, ZNF100, OPTN, JAGN1, MRPS10,
ROBO3, INTS8, U2AF1, KLF7, ZNF676, OPN3, TMEM67, FAM47B, ACCS, SARM1, TAX1BP1, SNX27, CD300E, ARMCX3, H2BC5, SERPINB6, OCLN, ANKRD42-DT, CYGB, ARHGAP11B, ARHGAP11A-SCG5, RPS10-NUDT3, SF3B3, COG4, OR2B3
